# KIAA1671

Organism: Homo sapiens
Source: Enrichr library BioPlex 2017
Set type: proteins that physically interact with the named protein or belong to its complex
Resource: http://bioplex.hms.harvard.edu/

Genes (12):
ASB3, C6orf141, CAPZA2, F9, IL17RA, NCAPH2, NEU2, P4HA2, PM20D2, SDF4, SKP2, WDR83
